microRNA set: negative regulation of G protein-coupled receptor internalization (GO:1904021)
Species: Mus musculus
Database: miEAA, GO Annotations indirect mature

microRNAs (2):
- mmu-miR-1943-5p
- mmu-miR-1952
